# cytoplasmic side of apical plasma membrane

Organism: Rattus norvegicus
Source: Gene Ontology annotations
Aspect: cellular component
Evidence codes: IBA biological aspect of ancestor; IEA electronic annotation; ISO sequence orthology

The leaflet of the apical region of the plasma membrane that faces the cytoplasm, including any protein embedded in, attached to, or peripherally associated with it.

Genes annotated directly (1):
- C2cd2l (C2CD2-like): colocalizes with, IBA; IEA | located in, ISO

Identifier: GO:0098592
Parent terms: is a cytoplasmic side of plasma membrane; part of apical plasma membrane
